Disease: ankylosis
Species: Danio rerio
Database: Alliance of Genome Resources disease annotations
Description: An arthropathy where there is a stiffness of a joint, the result of injury or disease. The rigidity may be complete or partial and may be due to inflammation of the tendinous or muscular structures outside the joint or of the tissues of the joint itself.
Identifier: DOID:227
Synonyms: ankyloses
Parent terms: is a arthropathy
Child terms with annotated genes: tarsal-carpal coalition syndrome (2); ankylosing spondylitis (59); Distal Symphalangism (3)
Evidence codes: IEA electronic annotation

Associated genes (1):
- runx2a (RUNX family transcription factor 2a): marker via orthology, IEA based on Runx2 (Rno)

Further genes annotated to more specific terms (62):
- ace (angiotensin I converting enzyme (peptidyl-dipeptidase A) 1)
- mhc2dcb (major histocompatibility complex class II DCB gene)
- crp6 (C-reactive protein 6)
- crp4 (C-reactive protein 4)
- mhc2daa (major histocompatibility complex class II DAA gene)
- zgc:123107 (zgc:123107)
- igfbp3 (insulin like growth factor binding protein 3)
- adipoqa (adiponectin, C1Q and collagen domain containing, a)
- cyp1a (cytochrome P450, family 1, subfamily A)
- tap1 (transporter 1, ATP-binding cassette, sub-family B (MDR/TAP))
- adipoqb (adiponectin, C1Q and collagen domain containing, b)
- mhc2dab (major histocompatibility complex class II DAB gene)
- b2m (beta-2-microglobulin)
- aspn (asporin (LRR class 1))
- crp7 (C-reactive protein 7)
- il6 (interleukin 6 (interferon, beta 2))
- mhc2d8.45b1 (major histocompatibility complex class II d8.45b1)
- tap2a (transporter associated with antigen processing, subunit type a)
- zmp:0000001138 (zmp:0000001138)
- kdm5a (lysine demethylase 5A)
- mhc1zca (major histocompatibility complex class I ZCA)
- psmb9b (proteasome 20S subunit beta 9b)
- mhc1zja (major histocompatibility complex class I ZJA)
- apcs (amyloid P component, serum)
- nog3 (noggin 3)
- pgfb (placental growth factor b)
- tnfrsf1b (tumor necrosis factor receptor superfamily, member 1B)
- mhc1zea (major histocompatibility complex class I ZEA)
- mhc1zfa (major histocompatibility complex class I ZFA)
- mhc1zba (major histocompatibility complex class I ZBA)
- gdf5 (growth differentiation factor 5)
- il23r (interleukin 23 receptor)
- si:busm1-194e12.8 (si:busm1-194e12.8)
- jak2b (Janus kinase 2b)
- crp3 (C-reactive protein 3)
- ptger4a (prostaglandin E receptor 4 (subtype EP4) a)
- il17a/f3 (interleukin 17a/f3)
- tap2t (transporter associated with antigen processing, subunit type t, teleost specific)
- jak2a (Janus kinase 2a)
- tap2c (transporter associated with antigen processing, subunit type c)
- pgfa (placental growth factor a)
- tlr5a (toll-like receptor 5a)
- mhc1uma (major histocompatibility complex class I UMA)
- mthfr (methylenetetrahydrofolate reductase (NAD(P)H))
- ano6 (anoctamin 6)
- vipb (vasoactive intestinal peptide b)
- mhc2dbb (major histocompatibility complex class II DBB gene)
- mhc1uba (major histocompatibility complex class I UBA)
- tlr4ba (toll-like receptor 4b, duplicate a)
- ptger4b (prostaglandin E receptor 4 (subtype EP4) b)
- irak1 (interleukin 1 receptor associated kinase 1)
- nog1 (noggin 1)
- tlr5b (toll-like receptor 5b)
- vip (vasoactive intestinal peptide)
- mhc2dgb (major histocompatibility complex class II DGB gene)
- il17a/f1 (interleukin 17a/f1)
- mhc1zda (major histocompatibility complex class I ZDA)
- psmb9a (proteasome 20S subunit beta 9a)
- crp5 (c-reactive protein, pentraxin-related 5)
- mhc2dga (major histocompatibility complex class II DGA gene)
- thbd (thrombomodulin)
- ptger4c (prostaglandin E receptor 4 (subtype EP4) c)
